Organism: Rattus norvegicus
Source: Gene Ontology annotations
Aspect: biological process
Evidence codes: IBA biological aspect of ancestor; IDA direct assay; IEA electronic annotation; IMP mutant phenotype; ISO sequence orthology

Genes annotated directly (7):
- Prps1l3 (phosphoribosyl pyrophosphate synthetase 1-like 3): involved in, IBA; IEA
- Pygl (glycogen phosphorylase L): involved in, IMP PMID:15571236
- Prpsap1 (phosphoribosyl pyrophosphate synthetase-associated protein 1): involved in, IBA
- Prps1 (phosphoribosyl pyrophosphate synthetase 1): involved in, IDA PMID:9366267; IBA; IEA; ISO
- Prpsap2 (phosphoribosyl pyrophosphate synthetase-associated protein 2): involved in, IBA
- Prps1l1 (phosphoribosyl pyrophosphate synthetase 1-like 1): involved in, IBA; IEA
- Prps2 (phosphoribosyl pyrophosphate synthetase 2): involved in, IDA PMID:9366267; IBA; IEA; ISO

GO term: 5-phosphoribose 1-diphosphate biosynthetic process
The chemical reactions and pathways resulting in the formation of 5-phosphoribose 1-diphosphate, also known as 5-phosphoribosyl-1-pyrophosphate.
Identifier: GO:0006015
Synonyms: 5-phosphoribose 1-diphosphate anabolism; 5-phosphoribose 1-diphosphate biosynthesis; 5-phosphoribose 1-diphosphate formation; 5-phosphoribose 1-diphosphate synthesis; 5-phosphoribosyl-1-pyrophosphate biosynthesis; 5-phosphoribosyl-1-pyrophosphate biosynthetic process
Parent terms: is a ribose phosphate biosynthetic process; is a 5-phosphoribose 1-diphosphate metabolic process
